Organism: Caenorhabditis elegans
Source: WormEnrichr library RNAi Phenotypes WormBase 2018
Set type: genes associated with a phenotype

Genes (64):
- ccm-3 (Programmed cell death protein 10 homolog)
- gck-1 (Germinal center kinase 1;non-specific serine/threonine protein kinase)
- Y51A2A.4 (uncharacterized protein)
- puf-3 (PUM-HD domain-containing protein)
- cap-1 (F-actin-capping protein subunit alpha)
- puf-11 (PUM-HD domain-containing protein)
- Y32G9B.1 (DUF148 domain-containing protein;Ntox28 domain-containing protein;STI1 domain-containing protein)
- paa-1 (putative serine/threonine-protein phosphatase PP2A regulatory subunit)
- pas-6 (Proteasome subunit alpha type-1)
- mog-7 (GCF C-terminal domain-containing protein)
- pcf-11 (CID domain-containing protein;Polyadenylation and cleavage factor homolog 11)
- pas-3 (Proteasome subunit alpha type-4)
- let-70 (Ubiquitin-conjugating enzyme E2 2)
- hsp-1 (Heat shock protein hsp-1)
- smgl-1 (Neuroblastoma-amplified sequence)
- rbx-1 (RING-box protein 1)
- fasn-1 (Fatty acid synthase)
- tba-4 (Tubulin alpha chain)
- teg-4 (Splicing factor 3B subunit 3)
- cyb-3 (G2/mitotic-specific cyclin-B3)
- rab-11.2 (Ras-related protein Rab-25)
- pas-5 (Proteasome subunit alpha type-5)
- Y57E12AL.6 (uncharacterized protein)
- noca-1 (Non-centrosomal microtubule array protein 1)
- pas-4 (Proteasome subunit alpha type-7)
- rpt-3 (putative 26S proteasome regulatory subunit 6B)
- szy-4 (Suppressor of ZYg-1)
- rab-11.1 (Ras-related protein rab-11.1)
- cdk-1 (Cyclin-dependent kinase 1)
- unc-32 (V-type proton ATPase 116 kDa subunit a 1)
- ints-4 (Integrator complex subunit 4/Protein SIEL C-terminal Ig-like domain-containing protein)
- ubq-1 (Ubiquitin-related)
- kin-19 (Casein kinase I isoform alpha)
- tln-1 (FERM domain-containing protein;I/LWEQ domain-containing protein;Talin central domain-containing protein)
- rps-24 (Small ribosomal subunit protein eS24)
- rpc-25 (DNA-directed RNA polymerase III subunit RPC8)
- ran-1 (GTP-binding nuclear protein ran-1)
- dyn-1 (Dynamin)
- rike-1 (RING-type domain-containing protein)
- K07F5.14 (NUC153 domain-containing protein)
- tads-1 (Replication termination factor 2)
- uba-1 (E1 ubiquitin-activating enzyme)
- sec-24.1 (Protein transport protein Sec24C)
- vha-12 (V-type proton ATPase subunit B 1)
- gld-2 (Poly(A) RNA polymerase gld-2;polynucleotide adenylyltransferase)
- sec-23 (Protein transport protein SEC23)
- copb-2 (putative coatomer subunit beta')
- rpt-4 (putative 26S proteasome regulatory subunit 10B)
- tbg-1 (Tubulin gamma chain)
- inx-14 (Innexin-14)
- tba-1 (Tubulin alpha chain)
- rpt-1 (26S proteasome regulatory subunit 7)
- gld-1 (Female germline-specific tumor suppressor gld-1)
- npp-7 (RanBP2-type domain-containing protein)
- dhc-1 (Dynein heavy chain, cytoplasmic)
- rpn-6.1 (putative 26S proteasome regulatory subunit rpn-6.1)
- tba-2 (Tubulin alpha-2 chain)
- ned-8 (Ubiquitin-like protein NEDD8)
- T07A9.14 (Small ribosomal subunit protein eS24)
- ppk-1 (PIPK domain-containing protein)
- erfa-1 (Eukaryotic peptide chain release factor subunit 1)
- nud-1 (Nuclear migration protein nudC)
- efr-3 (Protein EFR3 homolog)
- lin-41 (Protein lin-41)

Gene set: germ cell compartment small WBPhenotype:0001974
